Organism: Homo sapiens
Source: Harmonizome dataset GO Biological Process Annotations
Set type: biological process
Association: gene-biological process associations from curated gene annotations
Measurement: association by literature curation

Genes (7):
- CDC42 (cell division cycle 42)
- SFN (stratifin)
- BCL11B (BCL11 transcription factor B)
- IFT74 (intraflagellar transport 74)
- KDF1 (keratinocyte differentiation factor 1)
- TFAP2A (transcription factor AP-2 alpha)
- TFAP2C (transcription factor AP-2 gamma)

Set: keratinocyte development
The process whose specific outcome is the progression of a keratinocyte over time, from its formation to the mature structure. (Gene Ontology, GO_0003334)
Link: http://amigo.geneontology.org/amigo/term/GO:0003334
